microRNA set: CUGGUUU
Species: Mus musculus
Database: miEAA, miRBase Seed family mature

microRNAs (1):
mmu-miR-29b-1-5p
